Compound: COMPOUND 11J [PMID: 23021994]
Species: Homo sapiens
Database: DGIdb

Targets (4):
- MTOR (mechanistic target of rapamycin kinase): inhibitor; GuideToPharmacology
- PIK3CA (phosphatidylinositol-4,5-bisphosphate 3-kinase catalytic subunit alpha): inhibitor; GuideToPharmacology
- PIK3CG (phosphatidylinositol-4,5-bisphosphate 3-kinase catalytic subunit gamma): inhibitor; GuideToPharmacology
- SMG1 (SMG1 nonsense mediated mRNA decay associated PI3K related kinase): inhibitor; GuideToPharmacology
